guanyl-nucleotide exchange factor activity
Dictyostelium discoideum, Gene Ontology annotations

Stimulates the exchange of GDP to GTP on a signaling GTPase, changing its conformation to its active form. Guanine nucleotide exchange factors (GEFs) act by stimulating the release of guanosine diphosphate (GDP) to allow binding of guanosine triphosphate (GTP), which is more abundant in the cell under normal cellular physiological conditions.

Identifier: GO:0005085
Synonyms: GDP-dissociation stimulator activity; GDS; GEF; guanyl-nucleotide release factor activity; guanyl-nucleotide releasing factor; Rho guanine nucleotide exchange factor
Parent terms: is a GTPase regulator activity
Aspect: molecular function
Evidence codes: IBA biological aspect of ancestor; IDA direct assay; IEA electronic annotation; IGI genetic interaction; IMP mutant phenotype; ISS sequence or structural similarity; TAS traceable author statement

Genes annotated directly (21):
- DDB_G0268820 (hypothetical protein): contributes to, IBA | enables, IEA
- DDB_G0283567 (hypothetical protein): contributes to, ISS; IBA
- DDB_G0291948 (hypothetical protein): contributes to, ISS; IBA
- DDB_G0292036 (hypothetical protein): enables, IDA (has input gpaB; has input gpaD) PMID:23576747; IBA
- eIF2b1 (translation initiation factor eIF-2B alpha subunit): contributes to, IBA | enables, ISS PMID:27023709
- eIF2b2 (translation initiation factor eIF-2B beta subunit): contributes to, IBA | enables, ISS PMID:12697064; ISS PMID:27023709
- eIF2b3 (bacterial transferase hexapeptide repeat-containing protein): enables, IBA; ISS PMID:27023709
- eIF2b4 (eIF2B GDP-GTP exchange factor): enables, IEA; ISS PMID:27023709
- eIF2b5 (bacterial transferase hexapeptide repeat-containing protein): enables, IEA; ISS; IBA; ISS PMID:27023709
- gbpC (DEP domain-containing protein): enables, IDA (has input gbpC) PMID:18703517; IEA
- gbpD (RasGEF domain-containing protein): enables, IDA (has input rapA) PMID:16769729; IEA; IBA
- gefA (Ras guanine nucleotide exchange factor): enables, IDA (has input rasC) PMID:17380187; IMP (has input rasC) PMID:20493808; IEA; IBA
- gefB (Ras guanine nucleotide exchange factor): enables, IGI with UniProtKB:P04821 PMID:11102804; IEA; IBA
- gefE (Ras guanine nucleotide exchange factor): enables, IMP PMID:24282234; IEA; IBA
- gefF (Ras guanine nucleotide exchange factor): enables, TAS (has input rasG) PMID:30967009; IEA; IBA
- gefH (Ras guanine nucleotide exchange factor): enables, IMP (has input rasC) PMID:20493808; IEA; IBA
- gefQ (Ras guanine nucleotide exchange factor Q): enables, IDA (has input rasB; part of cellular response to cAMP) PMID:18504297; IEA; IBA
- gefR (Ras guanine nucleotide exchange factor): enables, IDA (has input rasG) PMID:17380187; IEA; IBA
- gxcA (IQ calmodulin-binding domain-containing protein): enables, IDA (has input racB) PMID:15470506; IEA; IBA
- myoM (Rac guanyl-nucleotide exchange factor): enables, IDA (has input rac1A) PMID:11208126; IEA
- xacA (RhoGAP domain-containing protein): enables, IDA (has input rac1A) PMID:11285226; IEA; IBA

Genes annotated directly: enables, IEA; IBA (75):
- DDB_G0271844 (Phox domain-containing protein)
- DDB_G0272038 (vacuolar sorting protein 9 domain-containing protein)
- DDB_G0272486 (Arf guanyl-nucleotide exchange factor)
- DDB_G0273101 (SEC7-like domain-containing protein)
- DDB_G0273831 (SEC7-like domain-containing protein)
- DDB_G0279241 (Arf guanyl-nucleotide exchange factor)
- DDB_G0279937 (hypothetical protein)
- DDB_G0280165 (vacuolar sorting protein 9 domain-containing protein)
- DDB_G0280481 (hypothetical protein)
- DDB_G0285073 (vacuolar sorting protein 9 domain-containing protein)
- DDB_G0289495 (vacuolar sorting protein 9 domain-containing protein)
- DDB_G0290369 (Arf guanyl-nucleotide exchange factor)
- DDB_G0290771 (Arf guanyl-nucleotide exchange factor)
- DDB_G0291115 (RasGTPase-activating protein)
- docA (DOCK family protein)
- docB (DOCK family protein)
- docC (DOCK family protein)
- docD (DOCK family protein)
- gefAA (Ras guanine nucleotide exchange factor)
- gefBB (Ras guanine nucleotide exchange factor)
- gefC (Ras nucleotide exchange factor)
- gefD (Ras guanine nucleotide exchange factor)
- gefG (Ras guanine nucleotide exchange factor)
- gefI (Ras guanine nucleotide exchange factor)
- gefJ (Ras guanine nucleotide exchange factor)
- gefK (Ras guanine nucleotide exchange factor)
- gefL (Ras guanine nucleotide exchange factor)
- gefM (Ras guanine nucleotide exchange factor)
- gefN (Ras guanine nucleotide exchange factor)
- gefO (Ras guanine nucleotide exchange factor)
- gefP (Ras guanine nucleotide exchange factor)
- gefS (Ras guanine nucleotide exchange factor)
- gefV (RasGEF domain-containing protein)
- gefW (RasGEF domain-containing protein)
- gefY (RasGEF domain-containing protein)
- gflD (GRAM domain-containing protein)
- gxcAA (IQ calmodulin-binding domain-containing protein)
- gxcBB (IQ calmodulin-binding domain-containing protein)
- gxcC (RhoGEF domain-containing protein)
- gxcCC (DH domain-containing protein)
- gxcD (RhoGEF domain-containing protein)
- gxcDD (Arf GTPase activating protein)
- gxcE (RhoGEF domain-containing protein)
- gxcEE (IQ calmodulin-binding domain-containing protein)
- gxcFF (IQ calmodulin-binding domain-containing protein)
- gxcG (RhoGEF domain-containing protein)
- gxcGG (IQ calmodulin-binding domain-containing protein)
- gxcH (RhoGEF domain-containing protein)
- gxcHH (IQ calmodulin-binding domain-containing protein)
- gxcI (RhoGEF domain-containing protein)
- gxcII (IQ calmodulin-binding domain-containing protein)
- gxcJ (DH domain-containing protein)
- gxcJJ (IQ calmodulin-binding domain-containing protein)
- gxcK (RhoGEF domain-containing protein)
- gxcKK (IQ calmodulin-binding domain-containing protein)
- gxcL (RhoGEF domain-containing protein)
- gxcM (DH domain-containing protein)
- gxcN (RhoGEF domain-containing protein)
- gxcO (RhoGEF domain-containing protein)
- gxcP (RhoGEF domain-containing protein)
- gxcQ (RhoGEF domain-containing protein)
- gxcR (RhoGEF domain-containing protein)
- gxcS (RhoGEF domain-containing protein)
- gxcT (C2H2-type zinc finger-containing protein)
- gxcU (FYVE-type zinc finger-containing protein)
- gxcV (FYVE-type zinc finger-containing protein)
- gxcW (FYVE-type zinc finger-containing protein)
- gxcX (FYVE-type zinc finger-containing protein)
- gxcY (RhoGEF domain-containing protein)
- gxcZ (IQ calmodulin-binding domain-containing protein)
- rabif (Mss4-like family protein)
- zizA (DOCK family protein)
- zizB (DOCK family protein)
- zizC (DOCK family protein)
- zizD (DOCK family protein)

Genes annotated directly: enables, IBA (7):
- DDB_G0280221 (C2 calcium-dependent membrane targeting domain-containing protein)
- DDB_G0285871 (Mog1 family protein)
- sec61b (protein transport protein SEC61 beta subunit)
- efa1B (elongation factor 1 beta)
- DDB_G0284213 (hypothetical protein)
- fam45 (FAM45 family protein)
- DDB_G0289917 (hypothetical protein)

Genes annotated directly: enables, IEA (14):
- DDB_G0269934 (Ras GTPase activation domain-containing protein)
- secG (Arf guanyl-nucleotide exchange factor)
- xacB (IQ calmodulin-binding domain-containing protein)
- gxcB (RhoGEF domain-containing protein)
- kxcB (DH domain-containing protein)
- DDB_G0286167 (WD-40 repeat-containing protein)
- roco5 (ROCO family protein kinase)
- gxcF (RhoGEF domain-containing protein)
- kxcA (IQ calmodulin-binding domain-containing protein)
- gefX (LISK family protein kinase)
- DDB_G0287935 (DENN domain-containing protein)
- mapbpip (hypothetical protein)
- xacC (PH domain-containing protein)
- darA (armadillo-like helical domain-containing protein)

Genes annotated directly: contributes to, IBA (13):
DDB_G0273467, DDB_G0273579, DDB_G0274803, DDB_G0279477, DDB_G0286137, DDB_G0288589, DDB_G0292160, DG1122, mon1, trappc10-1, trappc10-2, trappc3, trappc4
